# ZFP92 (ZFP92 zinc finger protein)

Organism: Homo sapiens
Source: ChEA3 tissue library, innate immunity
Content: genes co-expressed with the factor in samples of this tissue

Co-expressed genes (300):
RP11-493E3.1, FCF1P5, RP11-133L14.2, RP1-138B7.4, AC012066.1, CYCSP38, RP11-51L5.3, ATP6V1G1P6, RP1-19N1.1, OR10G3, ADIPOR1P2, AC092106.2, CYCSP1, AC092638.2, RP13-483F6.2, CYCSP48, RP11-104C4.6, TXNL1P1, RP11-758G22.1, CTD-2301A4.1, METTL24, RP11-497J7.2, CYCSP27, RP1-128O3.5, RP11-613G13.1,
MTND4LP5, PGPEP1L, CH17-39B16.2, ARF4P4, RP11-118D22.3, GPR142, AC096775.2, RPL34P1, AC093698.1, RP11-422P24.9, SEPTIN12, RP11-509P12.1, RP11-804H8.5, SPAG11B, PGAM1P12, RP1-152L7.9, RAP1BP3, RP11-697E2.9, RP11-404K5.1, RPS4XP15, RPL30P7, DAZAP2P1, COX6B1P1, PKMP3, AC114776.1,
ALOX15P2, NPM1P41, RP3-406A7.3, RP11-696L21.2, RP5-890O15.3, RPL31P7, RPS2P52, ZNF41, RPL22P11, XPNPEP2, RPL29P12, RP11-264F23.1, RP11-291L19.1, SPACA7, RP11-366L18.1, CLDN9, RP1-95L4.3, ANKRD65, RP1-72A23.3, PPIAP25, AC010878.3, AC114755.4, RPL35P4, HERC2P10, OR6M1,
RP11-274B18.3, ZNF799, RP11-490K7.4, AC006014.8, UBBP3, CTC-448F2.3, AC005154.8, TPTE2P6, FAM133CP, CCNJP2, AC005255.3, RP11-51F16.8, AC104076.2, RPS4XP16, HNRNPA1P11, GAB3, TRIM74, SERPINB11, CTD-2267D19.4, AC005488.11, COX10, SLC17A9, RP11-43D4.2, AC055733.1, AC013439.4,
DRC2, RP11-402P6.15, COG5, ENPP3, RP11-165H4.2, ADAMTS7P1, PPIAP30, RP11-111F16.2, INCA1, RP11-109P14.8, RP11-678D18.1, ARHGAP19-SLIT1, ESRP1, ACER1, RP11-288G3.4, GAPDHP64, LRRC41, CAVIN2, HMGB1P35, WASH4P, RPS3AP50, GHRL, AC004951.5, PPIAP29, HNRNPA1P34,
DUXAP7, FOLR1, RPL7P12, ABCG5, UBL5P2, SPDYE20P, RPS19P1, RPS2P32, RPL10P14, NUDT17, TMEM233, SERAC1, SLC25A3P2, RNF123, RP11-140L24.3, HSPE1P10, RP11-339A7.1, ZNF575, KNG1, SOCS5P4, GLYATL1P1, TMCO2, HNRNPA1P47, RP11-312J18.3, ARSL,
RP11-141P6.1, SLC29A3, TRIM50, CTD-2290C23.2, RP11-432N13.2, SSX1, RPS3AP29, PRR29, CH17-78J1.1, RASA4DP, PLA2G4F, CD1C, FTOP1, CALM2P3, ESRP2, CRAT, RP11-295P9.2, CAT, GIPR, METTL22, GOT2P2, RP11-290L7.5, ARMC2, MTND6P18, RP11-24M17.3,
MEF2B, RP11-366M4.11, UGT3A1, MTCO1P24, KRTAP9-6, ZSCAN5A, BNIP3P37, PKD1L3, RP11-321C24.4, ATP5F1AP3, AC007163.1, CCDC60, RPL31P61, FAM228A, PDCD6IPP1, LIMK1, ADGRE4P, RP11-325E5.4, IMMT, FAR1P1, PRKAG1, ZCWPW1, XRCC1, TIGAR, RP11-618N24.1,
ITGAX, HIBADH, METTL25B, MRAS, FAR2P3, RREB1, ADCY3, PSMC1P2, RP11-810O3.2, GM2A, OTUB2, FANCD2OS, RP11-63E16.1, C2orf42, SPATA3, UNC13D, KCNA10, COL8A2, AC092106.1, RPL12P13, RP11-641C17.1, LOC102723475, PI4KA, AC105339.1, RP11-1070B7.3,
MYO1F, GUSB, FKBP6, KCNAB2, RP11-481K9.4, CTB-88F18.3, RPL15P1, SH2D6, FAM238B, MRM2, ENOSF1, KRT79, MCEE, RP11-318G8.2, CCDC162P, RPL7AP4, AC090602.2, RP11-467J12.4, AARS2, P2RY2, FGR, TTLL4, USP9YP3, CD52, RP11-369G6.2,
KCNE1, ATP6AP1, RBM44, ZNF646, RP11-214N16.2, PKIB, SLC26A11, ZDHHC3, RP4-777O23.3, ANXA11, RP11-142C4.5, GALNS, DOP1B, RP3-445O10.1, CLIP4, CTC-281F24.3, MUSTN1, LDLRAP1, ADAM1B, KIAA0930, RAB1A, RAPGEF3, CARD14, CREB3L2, SLC25A35,
PPIAL4E, U47924.6, EEF1GP5, RP11-307L3.2, SEPTIN7P9, AC015977.5, PACC1, TMEM127, CPPED1, TEDDM1, RP11-52B19.10, PRORY, TDRD9, ARSB, ST14, KBTBD3, CTC-539A10.7, INTS5, CORO2A, C8orf74, OVCH2, HAAO, MR1, CYP4A11, NCEH1
